# Glanzmann thrombasthenia 1

Organism: Rattus norvegicus
Source: Rat Genome Database disease ontology annotations
Evidence codes: ISO sequence orthology; ISS sequence or structural similarity

A blood coagulation disease characterized by autosomal recessive inheritance of failure of platelet aggregation and absent or diminished clot retraction that has material basis in mutation in the ITGA2B or ITGB3 genes on chromosome 17q21.32.

Genes annotated directly (4):
- Itga2 (integrin subunit alpha 2): severity, ISO PMID:14687991
- Itga2b (integrin subunit alpha 2b): ISO from CTD; ISO from ClinVar PMID:10607701; ISO PMID:7529063; 3 more
- Itgb3 (integrin subunit beta 3): ISO from ClinVar PMID:10233432; ISO from CTD PMID:1371279; ISO PMID:1967954; 2 more
- Spast (spastin): ISO from ClinVar PMID:11015453

Identifier: DOID:2219
Synonyms: BDPLT2; deficiency of GP 2b 3a complex; Glanzmann's thrombasthenia; Glanzmann thrombasthenia; Glanzmann Thrombasthenia, Type A; Glycoprotein Complex IIb IIIa, Deficiency Of
Parent terms: is a blood platelet disease; is a Inherited Blood Coagulation Disease
